Organism: Caenorhabditis elegans
Source: Gene Ontology annotations
Aspect: biological process
Evidence codes: IGI genetic interaction; IMP mutant phenotype

Genes annotated directly (16):
- bli-3 (Dual oxidase 1): involved in, IMP PMID:12619137; IGI with mlt-7 PMID:19406744
- cct-4 (T-complex protein 1 subunit delta): involved in, IMP PMID:12529635
- cpz-1 (Cathepsin Z-1): involved in, IMP PMID:14630920
- dpy-10 (Cuticle collagen dpy-10): involved in, IMP PMID:8241567
- dpy-11 (Thioredoxin-related transmembrane protein 1): involved in, IMP PMID:12619137
- dpy-2 (Cuticle collagen dpy-2): involved in, IMP PMID:8241567
- dpy-5 (Cuticle collagen dpy-5): involved in, IMP PMID:12619137
- dpy-7 (Cuticle collagen dpy-7): involved in, IMP PMID:12619137
- duox-2 (NAD(P)H oxidase (H2O2-forming)): involved in, IMP PMID:12619137
- eff-1 (Protein kinase domain-containing protein): involved in, IMP PMID:11879640
- mboa-6 (Lysophospholipid acyltransferase 5): involved in, IMP PMID:18782225
- mlt-7 (Peroxidase mlt-7 light chain): involved in, IGI with bli-3 PMID:19406744; IMP PMID:19406744
- skr-10 (Skp1-related protein): involved in, IMP PMID:11864567
- ten-1 (EGF-like domain-containing protein;Teneurin-1;Tox-GHH domain-containing protein): involved in, IMP PMID:15936327
- tni-3 (Troponin I 3): involved in, IMP PMID:15743415
- unc-98 (Zinc finger protein unc-98): involved in, IMP PMID:12808046

GO term: post-embryonic body morphogenesis
The process in which the anatomical structures of the post-embryonic soma are generated and organized.
Identifier: GO:0040032
Parent terms: is a post-embryonic animal morphogenesis; is a body morphogenesis
